# positive regulation of exit from mitosis

Organism: Bos taurus
Source: Gene Ontology annotations
Aspect: biological process
Evidence codes: ISS sequence or structural similarity

Any process that activates or increases the rate of progression from anaphase/telophase (high mitotic CDK activity) to G1 (low mitotic CDK activity).

Genes annotated directly (1):
- BIRC5 (baculoviral IAP repeat containing 5): involved in, ISS

Identifier: GO:0031536
Synonyms: up regulation of exit from mitosis; up-regulation of exit from mitosis; upregulation of exit from mitosis
Parent terms: is a regulation of exit from mitosis; is a positive regulation of mitotic cell cycle phase transition
Regulates: positively regulates exit from mitosis
